# vinorelbine

Organism: Homo sapiens
Source: DSigDB
Evidence: PubChem bioassay activity

Targets (1):
- TDP1 (tyrosyl-DNA phosphodiesterase 1): Potency 0.1413 uM
